microRNA set: positive regulation of signaling receptor activity (GO:2000273)
Species: Mus musculus
Database: miEAA, GO Annotations indirect mature

microRNAs (29):
mmu-miR-27a-3p, mmu-let-7e-5p, mmu-miR-17-3p, mmu-miR-106a-5p, mmu-miR-101a-3p, mmu-miR-122-5p, mmu-miR-20b-5p, mmu-miR-144-3p, mmu-miR-26a-5p, mmu-miR-101b-3p, mmu-miR-362-5p, mmu-miR-340-5p, mmu-miR-466l-3p, mmu-miR-375-3p, mmu-miR-324-3p, mmu-miR-223-3p, mmu-miR-125a-5p, mmu-miR-758-3p, mmu-miR-9-5p, mmu-miR-345-3p, mmu-miR-5101, mmu-miR-210-3p, mmu-miR-199a-5p, mmu-miR-129-5p, mmu-miR-107-3p,
mmu-miR-124-3p, mmu-miR-31-5p, mmu-miR-105, mmu-miR-146a-5p
